Organism: Homo sapiens
Source: GeneSigDB
Tissue: Breast
Study organism: Human
Platform: affy_U133Plus2
Source paper: PMID 19266279, TableA1

Genes (4):
- ERBB2 (erb-b2 receptor tyrosine kinase 2)
- ESR1 (estrogen receptor 1)
- ESR2 (estrogen receptor 2)
- PGR (progesterone receptor)

Signature: Breast_Chen09_20genes
Table A: Correlation of each ER  PR  and Herb2 gene with malignancy-risk score
(Pearson and Spearman correlation)
